Organism: Homo sapiens
Source: Harmonizome dataset GO Biological Process Annotations 2025
Set type: biological process
Association: gene-biological process associations from curated gene annotations
Measurement: association by literature curation

Genes (49):
IL1RAPL1 SEPTIN4 RUFY4 RAB3A STXBP5 CFTR CPLANE2 STX4 RAB2B STXBP6 ANXA2 RIMS2 LGI3 RAB33B RAB27B S100A10 RAB5A CLASP1 CLASP2 SYTL4 C9orf72 WDR41 EXPH5 TPCN2 RAB21
SNCA VAMP2 CADPS RAB9A RALA CPLX1 ANXA1 CADPS2 RAB26 RAB37 SEPTIN5 HAP1 CHMP6 SEPTIN1 UNC13D FGG NSF SMCR8 FGB RNF103-CHMP3 SYT1 FGA CPLX2 RAB27A

Set: regulation of exocytosis
Any process that modulates the frequency, rate or extent of exocytosis. (Gene Ontology, GO_0017157)
Link: http://amigo.geneontology.org/amigo/term/GO:0017157
